neutrophil extravasation
Homo sapiens, Gene Ontology annotations

The migration of a neutrophil from the blood vessels into the surrounding tissue.

Identifier: GO:0072672
Parent terms: is a cellular extravasation; is a neutrophil migration
Aspect: biological process
Evidence codes: IBA biological aspect of ancestor; IMP mutant phenotype; TAS traceable author statement

Genes annotated directly (6):
- PRTN3 (proteinase 3): involved in, IMP PMID:22266279; IBA
- PIK3CD (phosphatidylinositol-4,5-bisphosphate 3-kinase catalytic subunit delta): involved in, TAS PMID:20940048
- PIK3CG (phosphatidylinositol-4,5-bisphosphate 3-kinase catalytic subunit gamma): involved in, TAS PMID:18278175
- JAML (junction adhesion molecule like): involved in, IMP PMID:15800062; IBA
- CD177 (CD177 molecule): involved in, IMP PMID:17580308; IMP PMID:22266279
- PECAM1 (platelet and endothelial cell adhesion molecule 1): involved in, IMP PMID:17580308; IMP PMID:22266279
